Compound: cerulenin
Species: Homo sapiens
Database: DSigDB
Evidence: text mining of abstracts

Genes named with it (3):
- INS (insulin): PMID 19786337, 20883703, 20883703, 21099313, 20728534, 23327802
- GINS1 (GINS complex subunit 1): PMID 23108760, 23827961, 22771636, 21949814, 22151915, 22052253
- ALOX5 (arachidonate 5-lipoxygenase): PMID 20173757, 21643005, 21643005, 20126469, 20126469
